maturation of 5.8S rRNA from tricistronic rRNA transcript (SSU-rRNA, 5.8S rRNA, LSU-rRNA)
Xenopus tropicalis, Gene Ontology annotations

Any process involved in the maturation of an rRNA molecule originally produced as part of a tricistronic rRNA transcript that contained the Small SubUnit (SSU) rRNA, the 5.8S rRNA, and the Large SubUnit (LSU) rRNA, in that order, from 5' to 3' along the primary transcript.

Identifier: GO:0000466
Parent terms: is a maturation of 5.8S rRNA
Child terms with annotated genes: endonucleolytic cleavage in ITS1 to separate SSU-rRNA from 5.8S rRNA and LSU-rRNA from tricistronic rRNA transcript (SSU-rRNA, 5.8S rRNA, LSU-rRNA) (6); cleavage in ITS2 between 5.8S rRNA and LSU-rRNA of tricistronic rRNA transcript (SSU-rRNA, 5.8S rRNA, LSU-rRNA) (2); exonucleolytic trimming to generate mature 3'-end of 5.8S rRNA from tricistronic rRNA transcript (SSU-rRNA, 5.8S rRNA, LSU-rRNA) (9)
Aspect: biological process
Evidence codes: IBA biological aspect of ancestor; IEA electronic annotation; ISS sequence or structural similarity

Genes annotated directly (5):
- bop1 (BOP1 ribosomal biogenesis factor): acts upstream of or within, IEA
- wdr12 (WD repeat domain 12): acts upstream of or within, ISS; IEA | involved in, IBA
- urb1 (URB1 ribosome biogenesis 1 homolog (S. cerevisiae)): involved in, IBA
- pes1 (pescadillo ribosomal biogenesis factor 1): acts upstream of or within, ISS; IEA
- ftsj3 (FtsJ RNA methyltransferase homolog 3): involved in, IBA

Further genes annotated to more specific terms (17):
- exosc10 (exosome component 10)
- eri1 (exoribonuclease 1)
- eri3 (ERI1 exoribonuclease family member 3)
- exosc2 (exosome component 2)
- nop9 (NOP9 nucleolar protein)
- exosc7 (exosome component 7)
- exosc3 (exosome component 3)
- rpp40 (ribonuclease P/MRP 40kDa subunit)
- exosc8 (exosome component 8)
- nol9 (nucleolar protein 9)
- eri2 (ERI1 exoribonuclease family member 2)
- rcl1 (RNA terminal phosphate cyclase-like 1)
- kri1 (KRI1 homolog)
- exosc9 (exosome component 9)
- rpl37 (ribosomal protein L37)
- abt1 (activator of basal transcription 1)
- rps21 (ribosomal protein S21)
